Structure: type I bouton
Species: Drosophila melanogaster
Database: Alliance of Genome Resources curated wild-type expression
Description: Bouton that displays the largest presynaptic swellings. There are two subtypes, one with bigger boutons (type Ib) and another with smaller (type Is). Type I boutons are glutamatergic.
Identifier: FBbt:00005839
Parent terms: is a NMJ bouton

Genes expressed here (15):
- cact (cactus): (wandering third instar larval stage, immuno EM) PMID:10192771; (adult stage, immunohistochemistry) PMID:10192771; 11 more
- CadN (Cadherin-N): (third instar larval stage, immunohistochemistry) PMID:22542600
- Cadps (Calcium-dependent secretion activator): (third instar larval stage, immunohistochemistry) PMID:11516399
- dl (dorsal): (wandering third instar larval stage, immunohistochemistry) PMID:10192771; (third instar larval stage L2, immunohistochemistry) PMID:10192771; 4 more
- gbb (glass bottom boat): (wandering third instar larval stage, immunohistochemistry) PMID:23144627
- Nlg2 (Neuroligin 2): (third instar larval stage, immunohistochemistry) PMID:21228178
- Nrx-1 (Neurexin 1): (third instar larval stage, immunohistochemistry) PMID:17785181
- nwk (nervous wreck): (wandering third instar larval stage, immunohistochemistry) PMID:14980202
- Pak (p21-activated kinase): (wandering third instar larval stage, immunohistochemistry) PMID:14980202
- par-1 (par-1): (third instar larval stage, immunohistochemistry) PMID:17224403
- stau (staufen): (third instar larval stage, immunohistochemistry) PMID:24951879
- Syx18 (Syntaxin 18): (third instar larval stage, immunohistochemistry) PMID:17267557
- unc-13 (unc-13): (third instar larval stage, immunohistochemistry) PMID:12532395
- WASp (WASp): (wandering third instar larval stage, immunohistochemistry) PMID:14980202
- wg (wingless): (wandering third instar larval stage, immunohistochemistry) PMID:23144627
